Organism: Homo sapiens
Source: ChEA3 tissue library, prostate
Content: genes co-expressed with the factor in samples of this tissue

Co-expressed genes (300):
KDM3B LMTK2 HTT NSD1 NACC2 FOXK1 KIAA1671 UBAP2 TRRAP BRPF3 PTPRS PRR14L BLTP3A CMTM4 ZCCHC14 TCF20 ZNF318 AP1G1 WDFY3 ZC3H4 GTF2I KAT6A BCOR KLHL36 FBXW2
TET3 ATP9A FYCO1 WNK1 CAMSAP1 AGPAT3 PRRC2B TNKS MEGF8 SCAF8 CTC1 EP300 ARHGEF37 TCAF1P1 CELSR1 ARFGEF2 LARP4B DIDO1 HUWE1 CDS2 ASXL2 SIN3A ATXN1L SON ANKS1A
STK35 BAZ2A DNAJC13 CHD8 SACK1F CNOT1 TULP4 BTBD7 TRPS1 KDM5B BCORL1 RREB1 CUX1 HIPK2 DYRK1A LATS1 PHLPP1 TSC1 GLG1 UBN1 TRAPPC10 CSKMT GOLGA6L17P DENND4C SCAND3
FEM1B GTF3C4 SYNRG SBNO1 HES7 CALCA HCFC1 RBMX NCOA2 MTCL2 DENND11 ZZEF1 RP11-249L21.4 CDC42BPB DIP2B TBC1D16 TRO RP11-514O12.4 CRTC1 MED13 NCOA6 MCM3AP ZNF106 SSH2 HERC2
SH3BP4 ZNF407 SMCR8 SEC16A AREL1 ZNF462 ZHX3 UBE3B CLASP1 TMEM107 FOXO3 ARHGEF34P CASTOR2 KMT2C AJM1 TBC1D9 ERCC6L2 BMF MAML1 CTD-3148I10.9 AMOT RP11-701H24.9 FHIP1A AFF4 RAPGEF1
CDK12 RABGAP1 SOCS7 BIRC6 USP32 ZNF609 CLIC4P1 GAPVD1 EXPH5 RNF38 MDN1 ZBTB5 ZNF236 KDM5C SUPT6H CHP1 PRRC2A KLF15 RAPGEF2 PNLIP ZNF805 BICRAL NF1 SETP5 ADNP
SYNJ1 SRCAP GPR107 LRBA IL17RD DUSP16 ZNF618 FCGR2A PI4KA ZNF862 ZBED4 TLE3 KLHL11 ZNF75A BRD1 MED23 MARK2 ZNF778 ARFGEF1 VAPB APC MTRNR2L6 TNRC18 GSK3B ARID2
CHD3 REST EPG5 ZNF142 GNPTAB ZNF740 C19orf48P ANKRD52 PRR12 MSL2 CDC5L NUFIP2 SNHG32 CIC PJA2 GOLGA3 RAI1 PPP1R10 SPPL2B CTNND1 ZNF710 SERBP1P1 ZNF592 MAML3 RP4-814D15.1
MED13L TNRC6B SIPA1L3 MTRNR2L3 ATXN7L1 TMC5 USP9X ZBTB21 NPM1P14 CPEB4 TAF1D RNF111 DOCK1 RPS6KA2 CBX5 ERBB3 CYP4F22 ENPP7P12 KDM2A HINT3 ARHGEF12 RABGGTB WDR7 MGA PDPK1
MYH10 SPG11 RP11-345J4.3 CDK13 ARHGEF5 MED1 HNRNPA3P6 PCNT MYO5C MAP2K4 PHF2 CABIN1 CCNL1 CNOT4 KMT2D SIK2 RELCH RXRA EP400 SPMAP2L UBXN7 CHD6 TBL1Y MAP4 RAB11FIP1P1
RFX1 KIDINS220 HELZ FCGBP SHROOM3 TRAPPC9 USF3 PCM1 PCDHB8 PCNX1 CYP2F2P ATRN ABL1 WAS UNC13B CDH1 CLCN3 JMY NCOA3 IQCE PRPF8 AP5B1 URB1 GSE1 MTMR3
POM121L14P HERC1 WWP2 CBX6 AGO2 NEK6 ERC1 ZHX2 LARP1 ZNRF2P1 WBP1L MAST3 BRD4 ZBTB34 PKDREJ SETD5 FAM193A DOP1B TENT5D ZBTB7A TBC1D5 LPIN2 ABHD13 ZNF322P1 TFDP2

Transcription factor: ARHGAP35 (Rho GTPase activating protein 35)
